# Intrahepatic bile duct dilatation

Organism: Homo sapiens
Source: Human Phenotype Ontology gene annotations

Increased diameter (caliber) of intrahepatic bile ducts (bile ducts that transport bile between the Canals of Hering and the interlobar bile ducts).

Genes with this phenotype in their diseases (7):
- WDR19 (WD repeat domain 19): nephronophthisis 13 (OMIM:614377, 6/6); Senior-Loken syndrome 8 (OMIM:616307, 4/6)
- KIF3B (kinesin family member 3B): retinitis pigmentosa 89 (OMIM:618955, 1/6)
- MED12 (mediator complex subunit 12): cholestasis-pigmentary retinopathy-cleft palate syndrome (OMIM:301068, 4/4)
- IFT56 (intraflagellar transport 56): biliary, renal, neurologic, and skeletal syndrome (OMIM:619534, 1/1)
- UGGT1 (UDP-glucose glycoprotein glucosyltransferase 1): Congenital disorder of glycosylation, type IICC (OMIM:621381, 1/11)
- FLT3LG (fms related receptor tyrosine kinase 3 ligand): immunodeficiency 125 (OMIM:620926, 1/1)
- TMEM67 (transmembrane protein 67): COACH syndrome 1 (OMIM:216360, 2/12)

Identifier: HP:0033149
Synonyms: Dilatation of intrahepatic biliary ducts
Parent terms: is a Abnormal intrahepatic bile duct morphology
